# spermatogenic failure 83

Organism: Mus musculus
Source: Alliance of Genome Resources disease annotations
Evidence codes: IEA electronic annotation

A spermatogenic failure characterized by asthenozoospermia and multiple flagella morphological defects due to loss in the inner dynein arms that has material basis in homozygous mutation in the DNALI1 gene on chromosome 1p34.3.

Associated genes (1):
- Dnali1 (dynein, axonemal, light intermediate polypeptide 1): implicated via orthology, IEA based on DNALI1 (Hsa)

Identifier: DOID:0070582
Synonyms: SPGF83
Parent terms: is a autosomal recessive disease; is a spermatogenic failure; is a Asthenozoospermia
